Organism: Macaca mulatta
Source: Gene Ontology annotations
Aspect: biological process
Evidence codes: IEA electronic annotation

Genes annotated directly (3):
- CD209 (CD209 molecule): involved in, IEA
- CD209L2 (C-type lectin CD209L2): involved in, IEA
- ST6GALNAC6 (ST6 N-acetylgalactosaminide alpha-2,6-sialyltransferase 6): involved in, IEA

Further genes annotated to more specific terms (30):
ALDOA, FETUB, ZP2, ZP1, ZP4, ADAM2, TMEM81, ZPBP2, A0A5F7ZIX6, PRF1, ZPBP, CD81, SPACA4, CD6, TEX101, MSN, UBAP2L, ADAM18, LOC709999, LY6K, ADAM1, SPACA6, CD9, DCST1, VDAC2,
DCST2, SPA17, IZUMO1R, ZP3, IZUMO1

GO term: cell-cell recognition
Cell recognition between cells. May involve the formation of specialized cell junctions.
Identifier: GO:0009988
Parent terms: is a cell recognition
Child terms with annotated genes: immunological synapse formation (4); sperm-egg recognition (26)
